# Aberrant melanosome maturation

Organism: Homo sapiens
Source: Human Phenotype Ontology gene annotations

Genes with this phenotype in their diseases (1):
- AP3B1 (adaptor related protein complex 3 subunit beta 1): Hermansky-Pudlak syndrome 2 (OMIM:608233)

Identifier: HP:0007384
Parent terms: is a Abnormal dermal melanosome morphology
